microRNA set: UUCAACC
Species: Rattus norvegicus
Database: miEAA, miRBase Seed family mature

microRNAs (1):
rno-miR-3593-3p
